Organism: Homo sapiens
Source: miEAA, miRTarBase mature

microRNAs (2):
- hsa-miR-877-3p
- hsa-miR-16-5p

microRNA set: DDX31
